Organism: Mus musculus
Source: CellMarker 2.0
Tissue: Spleen
Condition: normal

Marker genes (5):
- Cd3e (CD3 antigen, epsilon polypeptide): reported as CD3; company (PMID )
- Cd4 (CD4 antigen): company (PMID )
- Il2ra (interleukin 2 receptor, alpha chain): reported as CD25; company (PMID )
- Neuropilin-1: company (PMID )
- Ptprc (protein tyrosine phosphatase receptor type C): company (PMID )

Cell type: CD4+CD25+ regulatory T cell, Spleen
Cell Ontology: CL:0000792
